# increased variability of skeletal muscle fiber size

Organism: Mus musculus
Source: Mouse Genome Informatics, Mammalian Phenotype annotations of single-gene genotypes

greater range or dispersion within a distribution of skeletal muscle fiber size within a muscle compared to controls

Genes whose perturbation gives this phenotype (43):
- Vcp (valosin containing protein): Vcp<tm1Itl>/Vcp<+> PMID:20957154; Vcp<tm1Itl>/Vcp<tm1Itl> PMID:23029473
- Nedd4 (neural precursor cell expressed, developmentally down-regulated 4): Nedd4<Gt(XA209)Byg>/Nedd4<Gt(XA209)Byg> PMID:18812566
- Stim1 (stromal interaction molecule 1): Stim1<tm1.1Pg>/Stim1<+> PMID:31666234
- Lama2 (laminin, alpha 2): Lama2<dy>/Lama2<dy> PMID:18430779; Lama2<dy-7J>/Lama2<dy-7J> PMID:18430779; Lama2<dy>/Lama2<dy> PMID:16589799; 3 more
- Neb (nebulin): Neb<m1Anu>/Neb<m2Anu> PMID:32066503
- Adck2 (aarF domain containing kinase 2): Adck2<tm1(KOMP)Vlcg>/Adck2<+> PMID:31480808
- Itga7 (integrin alpha 7): Itga7<tm1Umr>/Itga7<tm1Umr> PMID:9354797
- Pomgnt1 (protein O-linked mannose beta 1,2-N-acetylglucosaminyltransferase): Pomgnt1<Gt(OST179231)Lex>/Pomgnt1<Gt(OST179231)Lex> PMID:16458488
- Mtm1 (X-linked myotubular myopathy gene 1): Mtm1<tm1Itl>/Y PMID:22068590
- Col6a1 (collagen, type VI, alpha 1): Col6a1<tm1Sngi>/Col6a1<tm1Sngi> PMID:28043812
- Fkrp (fukutin related protein): Fkrp<tm1Itl>/Fkrp<tm1Itl> PMID:20675713
- Dmd (dystrophin, muscular dystrophy): Dmd<mdx>/Dmd<mdx> PMID:6583703; Dmd<mdx>/Y PMID:6583703; Dmd<mdx-3Cv>/Dmd<mdx-3Cv> PMID:8099842; 6 more
- Zfp106 (zinc finger protein 106): Zfp106<tm1a(KOMP)Wtsi>/Zfp106<tm1a(KOMP)Wtsi> PMID:26604141
- Maml1 (mastermind like transcriptional coactivator 1): Maml1<tm1Lizw>/Maml1<tm1Lizw> PMID:16510869
- Ttn (titin): Ttn<tm1.1Isrd>/Ttn<tm1.1Isrd> PMID:20855473
- Pygm (muscle glycogen phosphorylase): Pygm<tm1.1Adru>/Pygm<tm1.1Adru> PMID:22730558
- Cav3 (caveolin 3): Cav3<tm1Mls>/Cav3<tm1Mls> PMID:11259414
- Col6a3 (collagen, type VI, alpha 3): Col6a3<tm1Chu>/Col6a3<tm1Chu> PMID:23564457; Col6a3<tm2.1Chu>/Col6a3<tm2.1Chu> PMID:24563484; Col6a3<tm2.1Chu>/Col6a3<+> PMID:24563484
- Meox2 (mesenchyme homeobox 2): Meox2<tm1Vpa>/Meox2<tm1Vpa> PMID:10403250
- Myh4 (myosin, heavy polypeptide 4, skeletal muscle): Myh4<arl>/Myh4<arl> PMID:22199023
- Hspg2 (perlecan (heparan sulfate proteoglycan 2)): Hspg2<tm1.1Soni>/Hspg2<tm1.1Soni> PMID:18647752
- Dmpk (dystrophia myotonica-protein kinase): Dmpk<tm1Rdd>/Dmpk<tm1Rdd> PMID:8673132
- Csrp3 (cysteine and glycine-rich protein 3): Csrp3<tm1.1Rkn>/Csrp3<tm1.1Rkn> PMID:20044516
- Flnc (filamin C, gamma): Flnc<tm1Lmk>/Flnc<tm1Lmk> PMID:16914736
- Large1 (LARGE xylosyl- and glucuronyltransferase 1): Large1<myd>/Large1<myd> PMID:939913; Large1<myd>/Large1<myd> PMID:7602333
- Ighmbp2 (immunoglobulin mu DNA binding protein 2): Ighmbp2<nmd-2J>/Ighmbp2<nmd-2J> PMID:15069027
- Apobec2 (apolipoprotein B mRNA editing enzyme, catalytic polypeptide 2): Apobec2<tm1Msn>/Apobec2<tm1Msn> PMID:20022958
- Chrng (cholinergic receptor, nicotinic, gamma polypeptide): Chrng<tm1Mtak>/Chrng<tm1Mtak> PMID:12101101
- Camkmt (calmodulin-lysine N-methyltransferase): Camkmt<tm1Rpav>/Camkmt<tm1Rpav> PMID:26247364
- App (amyloid beta precursor protein): App<tm2.1Ldad>/App<tm2.1Ldad> PMID:21103325
- Ryr1 (ryanodine receptor 1, skeletal muscle): Ryr1<tm1Slh>/Ryr1<tm1Slh> PMID:16284304; Ryr1<tm1Tno>/Ryr1<tm1Tno> PMID:7515481; Ryr1<tm1.1Dhm>/Ryr1<+> PMID:19959667
- Ldb3 (LIM domain binding 3): Ldb3<tm2Chen>/Ldb3<tm2Chen> PMID:12499364; Ldb3<tm3Chen>/Ldb3<tm3Chen> PMID:12499364
- Scyl1 (SCY1-like 1 (S. cerevisiae)): Scyl1<tm1.1Spel>/Scyl1<tm1.1Spel> PMID:23175812
- Ttpa (tocopherol (alpha) transfer protein): Ttpa<tm1Hsz>/Ttpa<tm1Hsz> PMID:11752462
- Des (desmin): Des<tm1.1Ccrs>/Des<tm1.1Ccrs> PMID:25394388
- Xk (X-linked Kx blood group antigen, Kell and VPS13A binding protein): Xk<tm1Ariv>/Xk<tm1Ariv> PMID:24405768
- Barx2 (BarH-like homeobox 2): Barx2<tm1Rsd>/Barx2<tm1Rsd> PMID:22076929
- Ar (androgen receptor): Ar<tm4(AR)Dmr>/Y PMID:16981011
- Myf5 (myogenic factor 5): Myf5<tm2Tajb>/Myf5<tm2Tajb> PMID:17961534
- Dysf (dysferlin): Dysf<tm1Kcam>/Dysf<tm1Kcam> PMID:12736685
- Scn4a (sodium channel, voltage-gated, type IV, alpha): Scn4a<tm1.1Ljh>/Scn4a<tm1.1Ljh> PMID:18317596; Scn4a<tm1Ljh>/Scn4a<tm1Ljh> PMID:18317596; Scn4a<tm1Ljh>/Scn4a<+> PMID:18317596; 1 more
- Trim32 (tripartite motif-containing 32): Trim32<Gt(BGA355)Byg>/Trim32<Gt(BGA355)Byg> PMID:19155210
- Dnajb4 (DnaJ heat shock protein family (Hsp40) member B4): Dnajb4<em1Sngi>/Dnajb4<+> PMID:36512060; Dnajb4<em2Sngi>/Dnajb4<em2Sngi> PMID:36512060

Identifier: MP:0009403
Parent terms: is a abnormal skeletal muscle fiber size
